Organism: Mus musculus
Source: Gene Ontology annotations
Aspect: molecular function
Evidence codes: EXP inferred from experiment; IEA electronic annotation; ISO sequence orthology

Genes annotated directly (2):
- Acot4 (acyl-CoA thioesterase 4): enables, EXP PMID:16141203; EXP PMID:16940157; IEA; ISO
- Acot8 (acyl-CoA thioesterase 8): enables, EXP PMID:16141203; IEA

GO term: succinyl-CoA hydrolase activity
Catalysis of the reaction: H2O + succinyl-CoA = CoA + H+ + succinate.
Identifier: GO:0004778
Parent terms: is a acyl-CoA hydrolase activity
